Organism: Mus musculus
Source: miEAA, miRTarBase mature

microRNAs (13):
- mmu-miR-1193-3p
- mmu-miR-145a-5p
- mmu-miR-199a-5p
- mmu-miR-2861
- mmu-miR-3091-3p
- mmu-miR-328-3p
- mmu-miR-331-3p
- mmu-miR-486a-5p
- mmu-miR-486b-5p
- mmu-miR-5101
- mmu-miR-544-5p
- mmu-miR-669b-5p
- mmu-miR-692

microRNA set: Ms4a6c
